Short rib-polydactyly syndrome type 1
Homo sapiens, Enrichr library Rare Diseases GeneRIF ARCHS4 Predictions

Set type: genes associated with a disease
Resource: https://www.ncbi.nlm.nih.gov/gene/about-generif

Genes (200):
ADGB, AGBL2, AK7, ALDH3B1, ANKRD66, APOBEC4, ARMC3, B9D1, BBOF1, BPIFB1, C11orf16, C11orf97, C1orf87, C2orf81, C6orf118, C7orf57, CABCOCO1, CAPS, CAPSL, CC2D2A, CCDC146, CCDC17, CCDC190, CCDC33, CCDC40,
CCDC74B, CCDC78, CD164L2, CDHR3, CDHR4, CEP126, CETN2, CFAP100, CFAP126, CFAP141, CFAP144, CFAP157, CFAP206, CFAP221, CFAP263, CFAP276, CFAP300, CFAP43, CFAP44, CFAP45, CFAP46, CFAP52, CFAP53, CFAP57, CFAP65,
CFAP70, CFAP90, CFAP91, CHST9, CIBAR2, CIMAP3, CIMIP1, CLIC6, CLXN, CNGA4, CR392000.1, CROCC2, CXCL17, CYP2F1, CYP4B1, DCDC2B, DNAAF1, DNAAF3, DNAH10, DNAH11, DNAH12, DNAH2, DNAH3, DNAH5, DNAH6,
DNAH7, DNAH9, DNAI1, DNAI2, DNAI3, DNAL1, DNALI1, DPCD, DRC1, DRC10, DRC3, DRC7, DRC9, DTHD1, DYDC2, DYNLRB2, DZIP1L, ECT2L, EFHB, EFHC1, ERICH3, FAM216B, FAM227A, FAM229B, FAM81B,
FANK1, FHAD1, FOXJ1, FRMPD2, FZD3, GAS2L2, HOATZ, HYDIN, IFT172, IFT22, IFT38, IFT57, IFT81, KIAA2012, KIF19, LDLRAD1, LRRC10B, LRRC23, LRRC43, LRRC46, LRRC71, LRRIQ1, LRTOMT, MAP3K19, MAPK15,
MARCHF10, MDH1B, MLF1, MORN2, MORN5, MS4A8, NEK10, NME5, NPHP1, NSUN7, NWD1, ODAD1, ODAD2, ODAD3, ODAD4, OSCP1, PACRG, PIERCE1, PLEKHG7, PLEKHS1, PPIL6, RAB36, RABL2A, RFX3, RIBC1,
ROPN1L, RP11-467J12.4, RSPH1, RSPH10B, RSPH4A, SANBR, SAXO2, SAXO4, SCGB1A1, SCGB3A1, SNTN, SPA17, SPAG16, SPAG17, SPAG6, SPAG8, SPATA18, SPEF1, SPEF2, SRGAP3, STK33, STOML3, TCTN1, TCTN2, TEKT1,
TEKT2, TMEM190, TMEM231, TMEM232, TMEM67, TOGARAM2, TPPP3, TSNAXIP1, TSPAN1, TSPAN19, TSPAN6, TTC21A, TTC29, TTLL9, TUBA4B, TUSC3, UBXN10, VWA3A, VWA3B, WDR38, WDR54, WFDC2, WFDC6, ZBBX, ZMYND10
